Organism: Homo sapiens
Source: Harmonizome dataset HMDB Metabolites of Enzymes
Set type: metabolite
Association: protein-metabolite associations by manual literature curation
Measurement: association by literature curation

Genes (10):
- ACOT1 (acyl-CoA thioesterase 1)
- ACOT2 (acyl-CoA thioesterase 2)
- ACOT4 (acyl-CoA thioesterase 4)
- ACOT7 (acyl-CoA thioesterase 7)
- ACOT8 (acyl-CoA thioesterase 8)
- BAAT (bile acid-CoA:amino acid N-acyltransferase)
- LCLAT1 (lysocardiolipin acyltransferase 1)
- LPGAT1 (lysophosphatidylglycerol acyltransferase 1)
- SCD (stearoyl-CoA desaturase)
- SCD5 (stearoyl-CoA desaturase 5)

Set: Oleoyl-CoA
An unsaturated fatty acyl-CoA that results from the formal condensation of the thiol group of coenzyme A with the carboxy group of oleic acid. (Chemical Entities of Biological Interest Ontology, CHEBI_15534)
Link: http://www.hmdb.ca/metabolites/HMDB01322
